# protein K11-linked ubiquitination (GO:0070979)

Organism: Caenorhabditis elegans
Source: WormEnrichr library Coexpression Predicted GO Biological Process 2018
Set type: genes predicted for the term from their co-expression with genes already linked to it

Genes (145):
aap-1, ani-1, ani-2, apc-1, apr-1, ari-1.4, aspm-1, athp-2, atl-1, atm-1, bmk-1, catp-6, cdk-11.1, cep-1, cin-4, cku-70, clk-2, coh-3, coh-4, cyk-4, dcr-1, ddb-1, dhc-1, dna-2, dog-1,
drh-3, drp-1, drsh-1, ego-1, elpc-1, emb-5, eri-1, exo-1, F25G6.9, F52C6.3, F56D2.2, fan-1, fbf-1, fcd-2, gcn-2, gex-3, glp-1, gly-14, gon-4, gro-1, hcp-1, hcp-2, hcp-4, him-1, him-17,
him-6, hira-1, hsr-9, htp-3, icp-1, immt-2, ints-2, isw-1, K12D12.5, klp-18, klp-19, let-363, lex-1, lin-13, mcm-10, mel-28, mes-3, mes-4, met-2, mre-11, msh-2, msh-5, msh-6, mtk-1, mtr-4,
mus-101, mut-7, nfi-1, nfx-1, nmy-2, nop-1, nos-1, npp-10, npp-14, npp-15, npp-21, npp-3, npp-6, nrde-1, orc-1, parg-1, parn-1, pash-1, pig-1, plk-1, pms-2, pold-1, pole-1, polq-1, prp-8,
puf-8, R05D3.12, rad-50, rcor-1, rgr-1, rod-1, rrf-3, rsa-2, rtel-1, scc-1, scc-3, sep-1, sftb-1, sin-3, smc-4, smg-3, smgl-2, spd-1, spd-2, spd-5, spr-5, spt-5, srgp-1, sun-1, T16G12.6,
tbcd-1, tbck-1, teg-4, thoc-2, tim-1, toe-1, top-2, top-3A, tpp-2, tra-2, trr-1, ubr-5, vps-18, vps-51, wee-1.3, wrn-1, ZK973.1, znfx-1, ztf-8, zyg-9
